# WP251 MAPK Cascade

Organism: Mus musculus
Source: miEAA, miRWalk Pathways mature

microRNAs (27):
- mmu-miR-324-3p
- mmu-miR-124-3p
- mmu-miR-122-5p
- mmu-miR-7b-5p
- mmu-miR-106b-5p
- mmu-miR-181a-5p
- mmu-miR-200b-3p
- mmu-miR-223-3p
- mmu-miR-20a-5p
- mmu-miR-16-5p
- mmu-miR-340-5p
- mmu-miR-758-3p
- mmu-miR-141-3p
- mmu-mir-137
- mmu-miR-362-5p
- mmu-miR-143-3p
- mmu-miR-136-5p
- mmu-miR-26a-5p
- mmu-miR-92a-3p
- mmu-miR-19b-3p
- mmu-miR-30e-5p
- mmu-miR-15a-5p
- mmu-let-7b-5p
- mmu-miR-125b-5p
- mmu-miR-200c-3p
- mmu-miR-149-5p
- mmu-miR-17-5p
